Organism: Homo sapiens
Source: Harmonizome dataset HuGE Navigator Gene-Phenotype Associations
Set type: phenotype
Association: gene-phenotype associations by automated GWAS curation
Measurement: genetic association by text-mining

Genes (20):
BRAF, CXCL12, HLA-B, IFNG, IL10, IL12A, IL1A, IL1B, IL1R1, IL1RN, IL2, IL4, IL4R, IL6, NRAS, SLC11A1, SLC6A4, TGFB1, TIMP1, TNF

Set: Skin Ulcer
A discontinuity of the skin exhibiting complete loss of the epidermis and often portions of the dermis and even subcutaneous fat. (Human Phenotype Ontology, HP_0200042)
